# ribosome biogenesis

Organism: Pseudomonas aeruginosa PAO1
Source: Gene Ontology annotations
Aspect: biological process
Evidence codes: IBA biological aspect of ancestor; IEA electronic annotation

A cellular process that results in the biosynthesis of constituent macromolecules, assembly, and arrangement of constituent parts of ribosome subunits; includes transport to the sites of protein synthesis.

Genes annotated directly (1):
- rbfA (ribosome-binding factor A): involved in, IBA

Genes annotated directly: involved in, IEA (6):
- obg (GTPase ObgE)
- PA0404 (Holliday junction resolvase)
- PA0428 (ATP-dependent RNA helicase)
- PA3982 (metalloprotease)
- rpsE (30S ribosomal protein S5)
- typA (regulatory protein TypA)

Further genes annotated to more specific terms (48):
PA4005 rpsD era rlmD rnc rluC PA3968 PA4746 rpmA PA0419 PA3950 ksgA rimM PA3297 PA1563 ftsJ rne PA0559 PA4936 rph PA4473 rluA PA3179 rplT PA3840
PA2840 PA5071 PA4952 PA4420 PA5019 PA1839 PA4004 PA4753 PA0733 PA3806 rsmG cafA PA0354 rluD PA4422 PA3048 PA1575 PA3680 PA0017 PA4627 PA2043 PA4617 PA0370

Identifier: GO:0042254
Synonyms: ribosome biogenesis and assembly
Parent terms: is a ribonucleoprotein complex biogenesis
Child terms with annotated genes: rRNA processing (41); ribosome assembly (13); ribosomal large subunit biogenesis (8); ribosomal small subunit biogenesis (7)
